# response to type III interferon

Organism: Macaca mulatta
Source: Gene Ontology annotations
Aspect: biological process
Evidence codes: IEA electronic annotation

Any process that results in a change in state or activity of a cell or an organism (in terms of movement, secretion, enzyme production, gene expression, etc.) as a result of a type III interferon stimulus. Interferon lambda is the only member of the type III interferon found so far.

Genes annotated directly (1):
- SHFL (shiftless antiviral inhibitor of ribosomal frameshifting): involved in, IEA

Further genes annotated to more specific terms (3):
- IFNGR2 (interferon gamma receptor 2)
- IFNGR1 (interferon gamma receptor 1)
- IFNG (interferon gamma)

Identifier: GO:0034342
Synonyms: response to type III IFN
Parent terms: is a response to cytokine; part of innate immune response
Child terms with annotated genes: cellular response to type III interferon (3)
